Compound: ALFUZOSIN
Species: Homo sapiens
Database: DGIdb

Targets (6):
- GAA (alpha glucosidase): DTC
- EHMT2 (euchromatic histone lysine methyltransferase 2): DTC
- ADRA1A (adrenoceptor alpha 1A): inhibitor; GuideToPharmacology, TEND, TdgClinicalTrial
- ADRA1D (adrenoceptor alpha 1D): inhibitor; GuideToPharmacology, TEND, TTD, TdgClinicalTrial
- ADRA1B (adrenoceptor alpha 1B): inhibitor; GuideToPharmacology, TEND, TdgClinicalTrial
- HSD17B10 (hydroxysteroid 17-beta dehydrogenase 10): DTC
